Organism: Homo sapiens
Source: miRecords validated targets

Validated targets (4):
- E2F6 (E2F transcription factor 6): PMID 18381414
- KLF4 (KLF transcription factor 4): PMID 22003227
- NCOA2 (nuclear receptor coactivator 2): PMID 18381414
- CDK6 (cyclin dependent kinase 6): PMID 18381414

microRNA: hsa-miR-137
